Organism: Homo sapiens
Source: Enrichr library Jensen DISEASES
Set type: genes associated with a disease
Resource: http://diseases.jensenlab.org/

Genes (12):
- ALAS1 (5'-aminolevulinate synthase 1)
- TRNT1 (tRNA nucleotidyl transferase 1)
- LY6G6D (lymphocyte antigen 6 family member G6D)
- ISCU (iron-sulfur cluster assembly enzyme)
- GLRX5 (glutaredoxin 5)
- SUCLA2 (succinate-CoA ligase ADP-forming subunit beta)
- ADARB2 (adenosine deaminase RNA specific B2 (inactive))
- PJA2 (praja ring finger ubiquitin ligase 2)
- SFXN2 (sideroflexin 2)
- YARS2 (tyrosyl-tRNA synthetase 2)
- PJA1 (praja ring finger ubiquitin ligase 1)
- FXN (frataxin)

Set: Sideroblastic anemia
